# DMRTB1 (DMRT like family B with proline rich C-terminal 1)

Organism: Homo sapiens
Source: ChEA3 tissue library, other lower GI
Content: genes co-expressed with the factor in samples of this tissue

Co-expressed genes (300):
CTD-2026D23.1, RAP1BP2, RP11-138H8.4, RP4-813F11.3, RPS15AP32, MRPL35P4, AC099799.1, SEC63P2, RP11-472F19.1, STMN1P2, CYCSP41, RABEPKP1, RP11-126O22.8, LDHAP1, TRAJ55, RP11-500K19.2, CTD-2282P23.1, RP11-510N19.3, OR51L1, PRR23B, RP11-35N6.6, MTATP6P21, RP11-61D1.3, EIF1P5, SNRPGP13,
NF1P10, RP11-331H2.4, NPM1P2, RP4-581O6.1, MRPS6P4, RP11-399E6.2, RPL17P35, PHF5AP1, RP11-597K23.1, CCNG2P1, RP11-140C5.3, RP11-313E19.1, IFNA5, RP11-126O22.1, CT47A11, HMGB1P17, AC009518.2, MTND2P19, CTD-2342I9.1, ZNF72BP, OR4C4P, RP11-111E14.2, SUMO1P4, RP5-964H19.2, RP3-347M6.3,
RP11-439I14.3, TRGVB, PTGES3P5, CT47B1, OR7E110P, CT45A5, GAGE12E, DUXAP6, RP11-393N4.1, RP11-453D16.2, SLC25A31, RP11-42O15.2, OR2L6P, OR14L1, PDE6H, RP1-125I3.4, RP11-601I15.1, RP11-302K17.3, MTND3P4, TRIM64, RP11-378I6.2, AC006466.5, ZNF519P4, EIF4EP4, DBIP2,
CTD-2517O10.5, BNIP3P19, CTD-3244O18.5, ZNF648, VN1R90P, OR2T8, CTD-2258A20.3, ARHGAP42P2, CYCSP51, MTCO1P29, AC084121.17, CCNB1IP1P2, ADAD1, OR2X1P, CTD-3105H18.5, HMGN1P35, HMGN1P4, RPS17P8, RPS7P2, RP11-725G5.3, RP11-54O7.10, KMO, RP11-95P2.4, RP11-60E8.3, ANKRD30BP3,
RP11-244K5.7, CALM1P1, RPS20P2, RP11-365D23.2, OR7E89P, MTHFD2P6, RP11-481A20.4, RP11-1217F2.22, SEPTIN14P2, UBE2Q2P9, THAP12P5, MTND5P18, PPIAP20, LAMTOR3P1, RP11-703I16.3, CTD-2367A17.1, RP13-379L11.3, DIO2, RP11-330M2.3, RPL21P43, RP11-793H4.1, RP11-1217F2.9, CTD-2619J13.1, RP11-126O22.3, MTND4P10,
NDUFA5P8, NF1P1, AC007395.4, STXBP5L, DPRXP6, RP11-11A9.1, GHC-602D8.2, FYTTD1P1, AC002519.6, RPS29P28, AC005786.3, RP1-91J24.1, MKI67P1, OR4X1, TRAV34, SNRPFP2, SNRPGP5, CDC42P2, DUXAP4, CABS1, OR2B2, RP11-883G10.1, UBE2U, GSTA10P, RP11-344N17.11,
VN1R46P, SP3P, AC020915.2, CPM, RP11-439M15.1, OR52B2, RP5-874C20.6, VN1R5, AC091069.1, EIF4EP5, RP11-166N6.1, OFD1P12Y, GAPDHP22, MUC15, AC093084.1, PSMA3P1, RP11-388G3.1, EIF1P2, PRELID3BP3, OR52J3, RP11-432I13.6, CEND1P1, CTD-2526A2.5, KRTAP19-2, RBMY1A3P,
RP11-101P17.14, RP11-228O6.2, RP11-344N17.2, RP11-626K17.2, RP13-77O11.11, AC098817.5, C2orf69P1, HNF4GP1, RP11-831F12.4, OR4A4P, ACTR3BP5, OFD1P1Y, OR52J2P, OR4X7P, SPACA1, COX6CP2, COX6B1P2, HMGB3P17, SULT1C2P2, ATP6V1G1P6, RP11-560L11.1, OR8K5, RP11-497J7.2, MRPL15P1, RP11-706C16.13,
CTD-2299I21.1, RP11-362A1.2, KRTAP22-1, RP5-831C21.1, AC006153.3, TPT1P8, ZNF285CP, IFNA17, RP11-77P16.3, CYCSP26, SALL4P6, OFD1P15Y, TAS2R39, GPRC6A, IL25, RP11-632K21.3, KRTAP19-5, RP11-19N8.3, RP11-820I16.2, OR10K2, RP11-439I14.1, AC012075.1, OFD1P18Y, CLNS1AP1, AC171558.2,
MED28P5, RP1-292L20.2, MTND3P17, RPS29P2, GJD2, SAGE2P, OR1S2, AC011998.4, RP3-389A20.2, KRTAP4-5, ETNPPL, OR10K1, OR4C3, RP11-561N12.8, MAGEB6, AC010141.1, AC068538.2, AC138623.1, FXYD6P3, OR4K17, RP11-344N17.13, RP4-667H12.4, TRAV26-2, MTCO3P40, CTD-2293H3.3,
CTD-2547E10.5, RBM22P13, YWHAZP8, AP000936.5, OR6P1, TFAMP1, ADIPOR1P1, AC012306.2, MOS, MTND1P29, RSL24D1P5, RP11-710N8.3, TRAJ30, HNRNPDLP3, RP11-552E4.2, FTH1P27, GNL2P1, HIGD1AP9, TRMT9B, TEKTL1, RP11-344N17.6, GM2AP1, CUL1P1, CTC-352P4.1, H2AZP5,
RP11-795A2.2, RP6-186E3.1, CTD-2037K23.1, UBE2CP4, KB-1410C5.4, RPL23AP15, ENPP7P9, RBISP1, MTCO1P27, RPS6P23, DEFB136, RP5-1136G2.1, PGR, KPLCE, RP11-552J9.14, OR4M1, RP11-344N17.12, RP11-552J9.13, OR52E2, RP11-161H23.8, SLC39A6, TRIM64DP, RP11-57A19.6, OFD1P5Y, MZT1P2
